PMC6680887 F3
Homo sapiens, Enrichr library PFOCR Pathways 2023

Study: PMC6680887
Set type: genes read from a pathway figure of a published paper
Resource: https://pfocr.wikipathways.org/

Genes (9):
LIG1 LIG3 MBD4 MPG OGG1 TDG TDG-PS UNG XRCC1
